abnormal pulmonary respiratory rate
Mus musculus (genes given as human orthologs), Harmonizome dataset MPO Gene-Phenotype Associations

deviation from the normal number of breaths per minute (Mammalian Phenotype Ontology, MP_0005572)

Link: http://www.informatics.jax.org/searches/Phat.cgi?id=MP:0005572
Set type: phenotype
Association: gene-phenotype associations from phenotyping studies of knockout mice
Measurement: association by various assays depending on phenotype

Genes (36):
ATOH1, PHOX2A, GLRA1, FOXP2, TPH2, BDNF, RYR1, EGR2, UNC13A, SLC6A9, DHCR7, KCNN3, NDUFS4, EPAS1, TPP1, TLX3, FOXD1, GRIN1, HIF1AN, HMOX2, PITX3, LMNA, TREX1, DNM1L, HCRT,
DRD2, ILF3, ARID4A, BRAF, CHD2, MECP2, NOS1, TACR1, IGHMBP2, SOX11, DSCAM
